# chemical synaptic transmission

Organism: Gallus gallus
Source: Gene Ontology annotations
Aspect: biological process
Evidence codes: IBA biological aspect of ancestor; IEA electronic annotation

The vesicular release of classical neurotransmitter molecules from a presynapse, across a chemical synapse, the subsequent activation of neurotransmitter receptors at the postsynapse of a target cell (neuron, muscle, or secretory cell) and the effects of this activation on the postsynaptic membrane potential and ionic composition of the postsynaptic cytosol. This process encompasses both spontaneous and evoked release of neurotransmitter and all parts of synaptic vesicle exocytosis. Evoked transmission starts with the arrival of an action potential at the presynapse.

Genes annotated directly (3):
- ELFN1 (extracellular leucine rich repeat and fibronectin type III domain containing 1): involved in, IBA; IEA
- ELFN2 (extracellular leucine rich repeat and fibronectin type III domain containing 2): involved in, IBA; IEA
- SPG11 (vesicle trafficking associated, spatacsin): involved in, IBA; IEA

Genes annotated directly: involved in, IEA (23):
- LOC415414 (unc-13-like)
- NPR2 (natriuretic peptide receptor 2)
- GABRB3 (gamma-aminobutyric acid type A receptor beta3 subunit)
- UNC13A (unc-13 homolog A)
- DOC2B (double C2 domain beta)
- CHRNA8 (neuronal acetylcholine receptor subunit alpha-7-like)
- GABRB2 (gamma-aminobutyric acid type A receptor beta2 subunit)
- HTR7L (5-hydroxytryptamine receptor 7 like)
- PNOC (prepronociceptin)
- SV2C (synaptic vesicle glycoprotein 2C)
- GABRQ (gamma-aminobutyric acid (GABA) A receptor, theta)
- SV2B (synaptic vesicle glycoprotein 2B)
- GRIN2A (glutamate ionotropic receptor NMDA type subunit 2A)
- HTR1B (5-hydroxytryptamine receptor 1B)
- CEP89 (centrosomal protein 89)
- CHRNB1
- CHRNA7 (cholinergic receptor nicotinic alpha 7 subunit)
- RAPSN (receptor associated protein of the synapse)
- GRM7 (glutamate metabotropic receptor 7)
- SV2A (synaptic vesicle glycoprotein 2A)
- A0A8V0Y343
- PMCH (pro-melanin concentrating hormone)
- GLRB (glycine receptor beta)

Genes annotated directly: involved in, IEA; IBA (5):
DLG1, DLG2, DLG3, HTR1D, HTR4

Genes annotated directly: involved in, IBA (28):
AGRN, APBA1, APBA2, APBA3, CACNA1E, CACNB2, CHRM2, CHRM4, CHRM5, DRD4, EXOC4, GRIN1, HRH1, HRH3, HRH4, HTR1E, HTR1F, HTR5A, HTR6, LOC422929, LOC427545, LOC428525, SLC18A3, SNCB, SNCG,
SYT10, SYT6, SYT9

Complexes and other annotated entities (8):
- Neuronal nicotinic acetylcholine receptor complex, alpha9-alpha10: involved in, IEA
- Neuronal nicotinic acetylcholine receptor complex, alpha3-alpha6-beta4: involved in, IEA
- Muscle-type nicotinic acetylcholine receptor complex, alpha1-beta1-delta-gamma: involved in, IEA
- Neuronal nicotinic acetylcholine receptor complex, alpha9: involved in, IEA
- Neuronal nicotinic acetylcholine receptor complex, 3xalpha4-2xbeta2: involved in, IEA
- Neuronal nicotinic acetylcholine receptor complex, alpha7: involved in, IEA
- Neuronal nicotinic acetylcholine receptor complex, alpha3-alpha6-beta2-beta3: involved in, IEA
- Neuronal nicotinic acetylcholine receptor complex, 2xalpha4-3xbeta2: involved in, IEA

Further genes annotated to more specific terms (117):
GABRR2, CHRNA4, P2RX5, DRD1, STXBP1, GRIK1, CHRNA10, GLRA1, HAPLN4, CHRNA6, SYT7, INSYN2A, THL, GRIK4, P2RX3, CHAT, SYT4, GRIN2C, CHRNB3, CPLX2, RIMS2, BEGAIN, CBLN2, P2RX6, P2RX7,
PVALB, INSYN1, CRHBP, KBP, LRRK2, CHRNA3, RPH3AL, PARK7, RIMS3, GABRA6, GRIA2, GABRR3, RPH3A, GRID2, A0A8V0X654, GABRP, GABRG1, FCHSD1, CHRNB4, SNAP25, CPLX4, GABRA1, EEA1, VPS54, GABRA5,
GRIN3A, SYN2, CHRNG, SYT13, GABRA3, GABRA4, CPLX3, CPLX1, OTOF, A0A8V0YJG8, A0A8V1AB59, SYT1, LOC428967, NOTCH1, GLRA3, CHRNB2, PDZD11, SLC17A8, DRD3, NAPB, ADORA2A, RIMS4, GRIA4, GLRA2, CADPS,
SNAP29, LIN7C, PDLIM4, STX11, LOC769223, CNIH2, CHRND, CADPS2, SYT11, RIC3, FCHSD2, DRD2, OPRL1, BEST1, GRIK3, STX19, TH, SLC5A7, CACNB4, GABRE, CHRNA5, LOC107050760, STX1A, A0A8V0Y409, GABRR1,
GABRD, GRIN2B, CHRNA9, GRIN3B, RIMS1, CHRNA1, SLC6A2, SYN3, P2RX4, SYT8, P2RX2, CHRNA2, GRIA1, GABRG2, NR3C1, P2RX1, RAB3A

Identifier: GO:0007268
Parent terms: is a anterograde trans-synaptic signaling
Child terms with annotated genes: synaptic transmission, dopaminergic (11); neurotransmitter secretion (40); neuron-neuron synaptic transmission (2); synaptic transmission, cholinergic (18); neuromuscular synaptic transmission (14); synaptic transmission, glutamatergic (21); synaptic transmission, GABAergic (19); synaptic transmission, glycinergic (1); spontaneous synaptic transmission (1); excitatory chemical synaptic transmission (2); inhibitory chemical synaptic transmission (1); chemical synaptic transmission, postsynaptic (36)
